Organism: Mus musculus
Source: miEAA, GO Annotations indirect mature

microRNAs (143):
- mmu-miR-141-3p
- mmu-miR-5125
- mmu-miR-466f
- mmu-miR-30e-5p
- mmu-miR-143-3p
- mmu-miR-155-5p
- mmu-miR-669j
- mmu-miR-425-5p
- mmu-miR-125b-5p
- mmu-miR-20a-5p
- mmu-miR-466e-3p
- mmu-miR-466k
- mmu-miR-338-5p
- mmu-miR-297b-5p
- mmu-miR-34b-5p
- mmu-miR-362-3p
- mmu-miR-499-5p
- mmu-miR-3474
- mmu-miR-1198-5p
- mmu-miR-467g
- mmu-miR-687
- mmu-miR-491-5p
- mmu-miR-124-5p
- mmu-miR-466d-3p
- mmu-miR-17-5p
- mmu-miR-24-3p
- mmu-miR-129-1-3p
- mmu-miR-27a-3p
- mmu-miR-452-5p
- mmu-miR-5129-5p
- mmu-miR-297b-3p
- mmu-miR-410-3p
- mmu-miR-466j
- mmu-miR-466i-3p
- mmu-miR-16-5p
- mmu-miR-3473a
- mmu-miR-466m-5p
- mmu-miR-1897-5p
- mmu-miR-122-5p
- mmu-miR-539-5p
- mmu-miR-541-5p
- mmu-miR-31-5p
- mmu-miR-466h-5p
- mmu-miR-712-5p
- mmu-miR-3089-5p
- mmu-miR-3072-3p
- mmu-miR-3082-5p
- mmu-miR-7b-5p
- mmu-miR-466p-5p
- mmu-miR-1195
- mmu-miR-142a-3p
- mmu-miR-199a-5p
- mmu-miR-3108-5p
- mmu-miR-466l-5p
- mmu-miR-344e-3p
- mmu-miR-106b-5p
- mmu-let-7i-5p
- mmu-miR-466l-3p
- mmu-miR-466e-5p
- mmu-miR-448-3p
- mmu-miR-1197-3p
- mmu-miR-882
- mmu-miR-5101
- mmu-miR-129-5p
- mmu-miR-539-3p
- mmu-miR-5127
- mmu-miR-665-3p
- mmu-miR-378b
- mmu-miR-98-5p
- mmu-miR-17-3p
- mmu-miR-203-3p
- mmu-miR-1a-3p
- mmu-miR-150-5p
- mmu-miR-339-5p
- mmu-miR-1839-5p
- mmu-miR-329-3p
- mmu-miR-3064-5p
- mmu-miR-15a-5p
- mmu-miR-466m-3p
- mmu-miR-1187
- mmu-miR-3087-3p
- mmu-miR-466o-3p
- mmu-miR-467f
- mmu-miR-26a-5p
- mmu-miR-9-5p
- mmu-let-7d-5p
- mmu-miR-23b-3p
- mmu-miR-3470b
- mmu-miR-34a-5p
- mmu-miR-30d-5p
- mmu-miR-511-3p
- mmu-miR-669m-5p
- mmu-miR-214-3p
- mmu-miR-26a-1-3p
- mmu-miR-804
- mmu-miR-466d-5p
- mmu-miR-381-3p
- mmu-miR-410-5p
- mmu-miR-23a-3p
- mmu-miR-3085-3p
- mmu-miR-466a-5p
- mmu-miR-466f-3p
- mmu-miR-466a-3p
- mmu-miR-344d-3p
- mmu-miR-2136
- mmu-miR-1943-5p
- mmu-miR-504-5p
- mmu-miR-129-2-3p
- mmu-miR-297a-5p
- mmu-miR-200a-3p
- mmu-miR-335-3p
- mmu-miR-340-5p
- mmu-miR-297c-5p
- mmu-miR-1192
- mmu-miR-466i-5p
- mmu-miR-384-5p
- mmu-miR-362-5p
- mmu-miR-501-5p
- mmu-miR-758-3p
- mmu-miR-615-5p
- mmu-miR-206-3p
- mmu-miR-30c-5p
- mmu-miR-146a-5p
- mmu-miR-181b-5p
- mmu-miR-3110-5p
- mmu-miR-466n-5p
- mmu-miR-126a-3p
- mmu-miR-145a-5p
- mmu-miR-20b-5p
- mmu-miR-185-5p
- mmu-miR-1896
- mmu-miR-29b-3p
- mmu-miR-205-5p
- mmu-miR-759
- mmu-miR-93-5p
- mmu-miR-124-3p
- mmu-miR-30b-5p
- mmu-miR-337-3p
- mmu-miR-495-3p
- mmu-miR-669i
- mmu-miR-223-3p
- mmu-miR-30a-5p
- mmu-miR-106a-5p

microRNA set: growth factor activity (GO:0008083)
